GO term: L-tyrosine catabolic process
Species: Rattus norvegicus
Database: Gene Ontology annotations
Description: The chemical reactions and pathways resulting in the breakdown of L-tyrosine.
Identifier: GO:0006572
Synonyms: tyrosine breakdown; tyrosine catabolism; tyrosine degradation
Parent terms: is a amino acid catabolic process; is a aromatic amino acid catabolic process; is a proteinogenic amino acid catabolic process
Aspect: biological process
Evidence codes: IBA biological aspect of ancestor; IDA direct assay; IEA electronic annotation; ISO sequence orthology; ISS sequence or structural similarity; TAS traceable author statement

Genes annotated directly (6):
- Fah (fumarylacetoacetate hydrolase): involved in, IBA; IEA; ISO
- Gstz1 (glutathione S-transferase zeta 1): involved in, ISO
- Hgd (homogentisate 1, 2-dioxygenase): involved in, IEA; ISO
- Hpd (4-hydroxyphenylpyruvate dioxygenase): acts upstream of or within, ISO | involved in, TAS PMID:12867153; IDA PMID:8814303; IBA; IEA
- Il4i1 (interleukin 4 induced 1): involved in, ISO
- Tat (tyrosine aminotransferase): involved in, ISS; IBA; IEA; ISO
